developmental and epileptic encephalopathy, 85, with or without midline brain defects
Homo sapiens, GenCC gene-disease validity submissions

Identifier: MONDO:0026771

Genes (1):
- SMC1A (structural maintenance of chromosomes 1A): strong (x-linked, Labcorp Genetics (formerly Invitae)) PMID:28166369 PMID:31334757; strong (x-linked, PanelApp Australia) PMID:17273969 PMID:19701948; definitive (x-linked, G2P) PMID:26358754 PMID:26386245
